Organism: Rattus norvegicus
Source: miEAA, GO Annotations indirect mature

microRNAs (10):
rno-miR-124-3p, rno-miR-128-3p, rno-miR-133a-3p, rno-miR-133b-3p, rno-miR-135b-5p, rno-miR-146a-5p, rno-miR-200a-3p, rno-miR-290, rno-miR-30a-5p, rno-miR-9a-5p

microRNA set: trans-Golgi network (GO:0005802)
